Organism: Mus musculus
Source: miEAA, miRPathDB GO Biological process mature

microRNAs (1):
- mmu-miR-1949

microRNA set: glomerular visceral epithelial cell differentiation
